brain ischemia
Homo sapiens, Harmonizome dataset GWASdb SNP-Disease Associations

Link: http://jjwanglab.org/gwasdb/gwasdb2/gwasdb2/go_trait/DOID:2316
Set type: disease
Association: gene-disease associations by manual GWAS curation
Measurement: genetic association by data aggregation from genome-wide association and other genetic association studies

Genes (57):
- TRIM65 (tripartite motif containing 65)
- TRIM47 (tripartite motif containing 47)
- WBP2 (WW domain binding protein 2)
- PDCD11 (programmed cell death 11)
- FBF1 (Fas binding factor 1)
- MRPL38 (mitochondrial ribosomal protein L38)
- NT5C2 (5'-nucleotidase, cytosolic II)
- PMF1 (polyamine modulated factor 1)
- UNC13D (unc-13 homolog D)
- COL25A1 (collagen type XXV alpha 1 chain)
- MTHFD1 (methylenetetrahydrofolate dehydrogenase, cyclohydrolase and formyltetrahydrofolate synthetase 1)
- PTGDR (prostaglandin D2 receptor)
- ACOX1 (acyl-CoA oxidase 1)
- CALHM1 (calcium homeostasis modulator 1)
- AMZ2P1 (AMZ2 pseudogene 1)
- PRDM16 (PR/SET domain 16)
- TRPM1 (transient receptor potential cation channel subfamily M member 1)
- PPP1R36 (protein phosphatase 1 regulatory subunit 36)
- CNNM2 (cyclin and CBS domain divalent metal cation transport mediator 2)
- CHL1 (cell adhesion molecule L1 like)
- SETBP1 (SET binding protein 1)
- LEPROTL1 (leptin receptor overlapping transcript like 1)
- FOXP2 (forkhead box P2)
- XPNPEP1 (X-prolyl aminopeptidase 1)
- CNTNAP2 (contactin associated protein 2)
- PITRM1 (pitrilysin metallopeptidase 1)
- IGSF21 (immunoglobin superfamily member 21)
- KIRREL3 (kirre like nephrin family adhesion molecule 3)
- LOC285692
- DHX57 (DExH-box helicase 57)
- GEMIN6 (gem nuclear organelle associated protein 6)
- MAP3K1 (mitogen-activated protein kinase kinase kinase 1)
- APBB2 (amyloid beta precursor protein binding family B member 2)
- GNG12 (G protein subunit gamma 12)
- SLC25A44 (solute carrier family 25 member 44)
- ICA1L (islet cell autoantigen 1 like)
- GNA13 (G protein subunit alpha 13)
- KCNK2 (potassium two pore domain channel subfamily K member 2)
- NCOA2 (nuclear receptor coactivator 2)
- GMDS (GDP-mannose 4,6-dehydratase)
- PPM1H (protein phosphatase, Mg2+/Mn2+ dependent 1H)
- CALCRL (calcitonin receptor like receptor)
- FHOD3 (formin homology 2 domain containing 3)
- PTPRZ1 (protein tyrosine phosphatase receptor type Z1)
- PCGF6 (polycomb group ring finger 6)
- MYO6 (myosin VI)
- PRKAB1 (protein kinase AMP-activated non-catalytic subunit beta 1)
- COLGALT2 (collagen beta(1-O)galactosyltransferase 2)
- SH3PXD2A (SH3 and PX domains 2A)
- CARF (calcium responsive transcription factor)
- SRSF7 (serine and arginine rich splicing factor 7)
- LRRTM4 (leucine rich repeat transmembrane neuronal 4)
- AK9 (adenylate kinase 9)
- EFEMP1 (EGF-like fibulin extracellular matrix protein 1)
- GALM (galactose mutarotase)
- WASF3 (WASP family member 3)
- RHBDD1 (rhomboid domain containing 1)
